Splat_373, allen brain
Homo sapiens, Human Reference Atlas ASCT+B tables

Located in: brain
Organ: allen brain
References: Siletti, Kimberly et al. 2022. "Transcriptomic diversity of cell types across the adult human brain." bioRxiv. https://doi.org/10.1101/2022.10.12.511898; https://doi.org/10.1101/2022.10.12.511898

Gene markers (4):
PDGFD, LHX2, TCF7L2, SHOX2
